Organism: Mus musculus
Source: miEAA, GO Annotations indirect mature

microRNAs (4):
mmu-miR-9-5p, mmu-miR-26a-5p, mmu-miR-181a-5p, mmu-miR-136-5p

microRNA set: dihydrolipoyl dehydrogenase complex (GO:0045240)
